Organism: Homo sapiens
Source: MSigDB 2026.2.Hs, GO biological process

Members (27):
- ABI3 (ABI family member 3)
- ARHGAP24 (Rho GTPase activating protein 24)
- CARMIL2 (capping protein regulator and myosin 1 linker 2)
- CAV1 (caveolin 1)
- COBL (cordon-bleu WH2 repeat protein)
- CORO1C (coronin 1C)
- DEF8 (differentially expressed in FDCP 8 homolog)
- EPS8 (EGFR pathway substrate 8, signaling adaptor)
- EPS8L1 (EPS8 signaling adaptor L1)
- EPS8L2 (EPS8 signaling adaptor L2)
- EPS8L3 (EPS8 signaling adaptor L3)
- EVL (Enah/Vasp-like)
- HRAS (HRas proto-oncogene, GTPase)
- KANK1 (KN motif and ankyrin repeat domains 1)
- NDEL1 (nudE neurodevelopment protein 1 like 1)
- NLGN1 (neuroligin 1)
- P2RY12 (purinergic receptor P2Y12)
- PFN1 (profilin 1)
- PFN2 (profilin 2)
- PLEKHM1 (pleckstrin homology and RUN domain containing M1)
- RAC1 (Rac family small GTPase 1)
- RCC2 (regulator of chromosome condensation 2)
- SH3YL1 (SH3 and SYLF domain containing 1)
- STAP1 (signal transducing adaptor family member 1)
- TACSTD2 (tumor associated calcium signal transducer 2)
- TSLIG3A (tRNA splicing ligase complex subunit 3A)
- USP17L2 (ubiquitin specific peptidase 17 like family member 2)

Set: GOBP_REGULATION_OF_RUFFLE_ASSEMBLY
regulation of ruffle assembly
Exact source: GO:1900027
